# Rnf130

Organism: Mus musculus
Source: miEAA, miRTarBase mature

microRNAs (11):
mmu-miR-470-5p, mmu-miR-7115-3p, mmu-miR-6964-3p, mmu-miR-467f, mmu-miR-466f-3p, mmu-miR-409-5p, mmu-miR-26a-1-3p, mmu-miR-466q, mmu-miR-6984-3p, mmu-miR-7013-3p, mmu-miR-669c-3p
